Relations of Homo sapiens NKAP in curated interaction databases, through Pathway Commons

NKAP interacts with ACIN1 (BioGRID) [PMID 33961781]; AKAP17A (IntAct/BioGRID) [PMID 28514442]; ANKRD50 (BioGRID) [PMID 33961781]; AP1M1 (IntAct/BioGRID) [PMID 32296183]; AP2M1 (BioGRID) [PMID 26186194]; AP3S1 (BioGRID) [PMID 35831314]; AQR (BioGRID) [PMID 33961781]; ARGLU1 (IntAct) [PMID 30698747]; ARMC8 (IntAct/BioGRID) [PMID 28514442]; BCR (BioGRID) [PMID 36736316]; BPIFA2 (BioGRID) [PMID 33961781]; BRD2 (BioGRID) [PMID 31753913]; BRD3 (BioGRID) [PMID 31753913]; BUB1 (BioGRID) [PMID 27694884, 36736316]; BUB1B (BioGRID) [PMID 27694884]; BUB3 (IntAct/BioGRID) [PMID 22365833, 27694884]; C1orf226 (IntAct/BioGRID) [PMID 28514442, 33961781]; CBY1 (IntAct/BioGRID) [PMID 27173435]; CCNF (BioGRID) [PMID 36114006]; CDK1 (BioGRID) [PMID 36736316]; CDK11A (BioGRID) [PMID 36736316]; CDK11B (BioGRID) [PMID 35831314, 36736316]; CENPE (BioGRID) [PMID 27694884]; CEP70 (IntAct/BioGRID/HPRD) [PMID 16189514]; CHCHD1 (BioGRID) [PMID 32877691].
NKAP interacts with CHCHD4 (BioGRID) [PMID 33961781]; CHD8 (BioGRID) [PMID 35831314]; CHD9 (IntAct/BioGRID) [PMID 28514442]; CHMP4C (BioGRID) [PMID 31586073]; CPSF6 (BioGRID) [PMID 35271311]; CRNN (BioGRID) [PMID 33961781]; CSNK2A1 (IntAct/BioGRID) [PMID 28514442, 32707033, 33961781, 36736316]; CSNK2A2 (IntAct/BioGRID) [PMID 23455922, 26186194, 28514442, 32707033, 33961781, 36736316]; CSNK2A3 (BioGRID) [PMID 36736316]; CSNK2B (IntAct/BioGRID) [PMID 28514442, 33961781, 35271311]; CST1 (BioGRID) [PMID 33961781]; CST2 (BioGRID) [PMID 33961781]; CST4 (BioGRID) [PMID 33961781]; CUL5 (IntAct/BioGRID) [PMID 21145461]; DDRGK1 (BioGRID) [PMID 32807901]; DDX23 (BioGRID) [PMID 34079125]; DDX41 (IntAct/BioGRID) [PMID 22365833, 24981860, 28514442, 33961781]; DHX15 (IntAct/BioGRID) [PMID 22365833]; DHX8 (IntAct/BioGRID) [PMID 22365833, 33961781]; DYNLT1 (BioGRID) [PMID 28718761]; DYRK2 (BioGRID) [PMID 36736316]; ECH1 (IntAct) [PMID 29426014]; ECI2 (IntAct) [PMID 29426014]; EPB41L2 (IntAct/BioGRID) [PMID 28514442]; EPB41L3 (BioGRID) [PMID 33961781].
NKAP interacts with ESR1 (IntAct/BioGRID) [PMID 31527615]; ESR2 (BioGRID) [PMID 29509190]; FAM124A (IntAct/BioGRID/HPRD) [PMID 16189514]; FRA10AC1 (IntAct/BioGRID) [PMID 22365833]; FTL (IntAct/BioGRID) [PMID 28514442]; H1-6 (IntAct/BioGRID) [PMID 28514442]; HECTD3 (IntAct/BioGRID) [PMID 28514442]; HERC2 (BioGRID) [PMID 29511261]; HIF1AN (IntAct) [PMID 29426014]; ING3 (IntAct/BioGRID) [PMID 26496610]; JMJD6 (IntAct/BioGRID) [PMID 24981860, 28514442, 33961781]; LCN1 (BioGRID) [PMID 33961781]; LLGL2 (IntAct/BioGRID) [PMID 28514442]; LRRK2 (IntAct) [PMID 31046837]; LUC7L (BioGRID) [PMID 26186194]; LUC7L2 (IntAct/BioGRID/HPRD) [PMID 16169070, 26186194]; LYAR (BioGRID) [PMID 33961781]; MAP4K2 (BioGRID) [PMID 32640226]; MAPK1 (IntAct/BioGRID) [PMID 31980649]; MDK (IntAct/BioGRID) [PMID 28514442]; MYC (BioGRID) [PMID 35013218]; MYCN (BioGRID) [PMID 35013218]; MYEF2 (IntAct/BioGRID) [PMID 26496610]; NEURL4 (IntAct) [PMID 29426014]; NINL (IntAct/BioGRID) [PMID 26485645, 28514442, 28718761].
NKAP interacts with NKAPD1 (IntAct/BioGRID) [PMID 28514442]; NKAPL (IntAct/BioGRID) [PMID 28514442, 33961781]; NKTR (BioGRID) [PMID 33961781]; NOP56 (BioGRID) [PMID 34079125]; NOS1AP (IntAct/BioGRID) [PMID 25814554, 28514442, 33961781]; NR2C2 (BioGRID) [PMID 30463901]; NUP43 (BioGRID) [PMID 26912792]; NXF1 (BioGRID) [PMID 29395067]; OGT (BioGRID) [PMID 32994395]; PCBP2 (IntAct/BioGRID) [PMID 22365833]; PIP4K2A (IntAct/BioGRID) [PMID 28514442]; PNN (IntAct/BioGRID) [PMID 28514442, 33961781]; PPIG (IntAct/BioGRID) [PMID 22365833, 33961781]; PRPF3 (IntAct/BioGRID) [PMID 22365833]; PRPF40A (IntAct/BioGRID) [PMID 22365833, 26186194, 28514442]; RAD18 (BioGRID) [PMID 31076518]; RAF1 (BioGRID) [PMID 36244648]; RBM25 (IntAct/BioGRID) [PMID 28514442]; RBM39 (IntAct/BioGRID) [PMID 22365833]; RBMX2 (IntAct/BioGRID) [PMID 22365833]; RC3H1 (BioGRID) [PMID 30209976]; RC3H2 (BioGRID) [PMID 30209976]; RIOK2 (BioGRID) [PMID 36736316]; RNF113A (BioGRID) [PMID 35819319]; RNPS1 (IntAct/BioGRID) [PMID 17353931, 28514442, 33961781].
NKAP interacts with RSBN1L (IntAct/BioGRID) [PMID 28514442]; SLC16A11 (IntAct) [PMID 28666119]; SNIP1 (BioGRID) [PMID 26186194, 30404004]; SNRNP70 (BioGRID) [PMID 29802200]; SNRPA (BioGRID) [PMID 35271311]; SNRPB (BioGRID) [PMID 35271311]; SNRPC (BioGRID) [PMID 35271311]; SREK1IP1 (IntAct/BioGRID) [PMID 28514442]; SRPK1 (IntAct/BioGRID) [PMID 23602568]; SRPK2 (IntAct/BioGRID) [PMID 26167880, 32707033]; SRRM2 (IntAct/BioGRID) [PMID 28514442]; SYNCRIP (IntAct/BioGRID) [PMID 28514442]; TBK1 (BioGRID) [PMID 37506885]; THAP1 (IntAct/BioGRID/HPRD) [PMID 16189514]; TIPARP (BioGRID) [PMID 35439318]; TOPORS (IntAct/BioGRID) [PMID 28514442]; TTC14 (IntAct/BioGRID) [PMID 22365833]; U2AF1 (IntAct/BioGRID) [PMID 22365833]; UBE2O (BioGRID) [PMID 34921745]; UPF3B (IntAct/BioGRID) [PMID 26496610]; USP7 (IntAct/BioGRID) [PMID 28514442]; YIPF4 (BioGRID) [PMID 35831314]; YWHAG (IntAct/BioGRID) [PMID 28514442, 33961781]; ZC3H14 (BioGRID) [PMID 33961781]; ZC3H18 (IntAct/BioGRID) [PMID 28514442, 29298432].
NKAP interacts with ZCCHC10 (BioGRID) [PMID 33961781]; ZCCHC17 (IntAct/BioGRID) [PMID 28514442]; ZRANB1 (BioGRID) [PMID 35944360]; ZZEF1 (IntAct/BioGRID) [PMID 28514442].